Gene set: MP:0010179 rough coat
Species: Mus musculus
Database: Enrichr library MGI Mammalian Phenotype 2017
Set type: genes associated with a phenotype

Genes (21):
Agpat2, Dsg1a, Dsg4, Egfr, Ercc2, Fbln5, Golm1, Inhba, Kmt2a, Krt25, Krt27, Krt71, Krt75, Lmna, Ncoa3, Nfkb1, Padi3, Prss8, Rasal2, Sqstm1, Zdhhc13
